# ETV5 (ETS variant transcription factor 5)

Organism: Homo sapiens
Source: ChEA3, GTEx co-expression library
Content: the 300 genes whose expression follows the factor's most closely across GTEx samples

Co-expressed genes (300):
P4HTM SCG5 TMEM198 PTPRN NRCAM SEZ6L2 ATP13A2 TMEM179 CELF3 RIMBP2 TTC3 MANEAL RHBDD2 PAK3 MAGED1 PTPRN2 UNC13A UNC79 ZNF667 NALF1 BEX1 SARAF PLD3 SLC25A22 BEX2
MORN4 MAGEF1 BEX5 NUDT14 CDK5R2 NRSN2 WDR17 KSR2 BRD3OS RIMS2 CRMP1 DSCAM KNDC1 SCAMP5 ASTN1 CHD5 KIF3B KIAA1549 PRR36 CPT1C BRINP2 TTBK1 KIF1A FBXO2 SYT5
PCSK1N ZSCAN1 STX1A TUSC3 MAP6 SLC4A8 SNHG33 GPR61 SCN3B FICD SCG3 MIAT BEGAIN SLC6A17 TCEAL6 ARMCX3 MSI2 GDAP1 GRASLND ZFR2 CHST8 ATP6V0A1 SMIM10L2A NPM2 NYAP1
PGBD5 ATCAY PRRT3 BRSK1 WSB2 NLK RTBDN NAT14 MAGEH1 CDIP1 FBXO16 CADPS DPP10 PNMA8A TCEAL2 HACD3 PODXL2 HTATSF1 CACNA1D SLC25A14 EML6 FBLL1 SGSM2 CAMK2N2 STK38
SHC3 ATP8A2 GNPTG RUNDC3A TMEM9 AHI1 BEX3 CCDC184 LRRTM3 GABRB3 TERF2IP ASIC4 NRSN1 VAMP2 ERLEC1 SLC1A4 DNAJC12 RPS6KL1 LINC00632 USP11 LAGE3 CBARP NOL4 CASD1 HSD11B1L
CUTA TMEM163 TCEAL5 FBXO41 PPP1R26 MAPRE3 SLC22A17 OCIAD1 HSPA13 GPR19 AGAP3 CDH12 LINC01574 RNFT2 KCTD16 DGKZ VMA21 KCNH3 STMN3 MAP9 TAGLN3 BSCL2 VEPH1 BRSK2 GRIA2
TMEM130 CHST10 RWDD2A ZBTB8B MEG9 VWA5B2 MAPK10 AP3B2 PARD6A CSRNP3 MRFAP1 YWHAE ADGRB3 GDAP1L1 CEP15 TBC1D30 CNIH3 BAIAP3 ABHD10 ARHGDIG SLC30A9 NALCN SLC7A14 JPH4 LYRM9
FDX2 ANKRD34C-AS1 SLC35G2 PEBP1 ABHD14A PAXBP1-AS1 DLG4 SP1 TTC19 MCF2L2 KCNJ5 ADGRB1 SEC11C SVOP GLRB SYT14 RAB39B ERC2 CTBP1 FOCAD TBC1D24 SNTG1 BAIAP2-DT NDFIP1 RIMS4
SNPH UBA5 CHRNB2 FAM171B ABAT TUBG2 CDK20 PHF21B KIF3A HES6 DLG2 SLC2A11 KHDC1 DNAL1 LRRC4B NOVA2 DPF1 JAKMIP3 SNU13 KCNQ2 ASPHD1 STAT6 DAGLA ATP6V0E2-AS1 LHFPL4
FAM47E REEP2 PNMA8B UNC5D PFN2 MYT1L POLR3H IQSEC2 SYP AGBL4 DLGAP2 TMEM167A PCDH15 SLC23A2 NSF NXPH1 ANO4 CPE LMTK3 ADGRB2 GDI1 NECAP1 CTNND2 STOML1 MAP3K13
SYT13 MSI1 FAM169A COG6 SNAP25-AS1 ACTR3B MED29 CACNG7 TRIOBP CELF4 CHGB SYNGAP1 TSPAN13 TMEM196 PEG10 FAM171A2 TRO FAM131A ADGRA1 RNF187 COL9A2 RUFY3 MAPK8IP2 DUSP8 JPH3
MIR770 GNAS DLL3 CHST1 KIAA0319 SCD5 SIX6 TNK2 CCDC106 NORAD MAP3K10 GRIA3 MARCHF4 ATXN10 MTMR7 ABCC8 NAT16 LANCL2 ATP6V0E2 LINC00237 ARNT2 GPRASP2 ZNF667-AS1 GRIK4 BEX4
